Organism: Homo sapiens
Source: miEAA, GO Annotations indirect mature

microRNAs (6):
hsa-miR-10a-5p hsa-miR-150-5p hsa-miR-26b-5p hsa-miR-296-3p hsa-miR-342-3p hsa-miR-375-3p

microRNA set: connexin binding (GO:0071253)
